positive regulation of amyloid-beta formation
Gallus gallus, Gene Ontology annotations

Any process that activates or increases the frequency, rate or extent of amyloid-beta formation.

Identifier: GO:1902004
Synonyms: positive regulation of beta-amyloid formation; up regulation of beta-amyloid formation; up-regulation of beta-amyloid formation; upregulation of beta-amyloid formation
Parent terms: is a regulation of amyloid-beta formation; is a positive regulation of amyloid precursor protein catabolic process
Regulates: positively regulates amyloid-beta formation
Aspect: biological process
Evidence codes: IBA biological aspect of ancestor; IEA electronic annotation

Genes annotated directly (1):
- GSAP (gamma-secretase activating protein): involved in, IBA; IEA

Genes annotated directly: involved in, IEA (8):
ABCG1, INFG, SLC2A13, ROCK2, CLU, EPHA4, PICALM, RECK
